# alpha-mannosidase activity

Organism: Mus musculus
Source: Gene Ontology annotations
Aspect: molecular function
Evidence codes: EXP inferred from experiment; IBA biological aspect of ancestor; IDA direct assay; IEA electronic annotation; IMP mutant phenotype; ISO sequence orthology; ISS sequence or structural similarity

Catalysis of the hydrolysis of terminal, non-reducing alpha-D-mannose residues in alpha-D-mannosides.

Genes annotated directly (7):
- Man2a1 (mannosidase 2, alpha 1): enables, IEA; IBA
- Manea (mannosidase, endo-alpha): enables, IBA; ISO; IEA
- Maneal (mannosidase, endo-alpha-like): enables, IBA; IEA
- Man2a2 (mannosidase 2, alpha 2): enables, IEA; IBA
- Man2b2 (mannosidase 2, alpha B2): enables, IEA; ISS; IBA; ISO
- Man2c1 (mannosidase, alpha, class 2C, member 1): enables, EXP PMID:16904268; EXP PMID:24550399; IEA; IBA; 1 more
- Man2b1 (mannosidase 2, alpha B1): enables, IMP PMID:10400983; IDA PMID:9305783; IDA PMID:9355733; IEA; 3 more

Shown not to apply (1):
Edem1

Further genes annotated to more specific terms (7):
- Edem1 (ER degradation enhancer, mannosidase alpha-like 1)
- Edem2 (ER degradation enhancer, mannosidase alpha-like 2)
- Edem3 (ER degradation enhancer, mannosidase alpha-like 3)
- Man1a (mannosidase 1, alpha)
- Man1a2 (mannosidase, alpha, class 1A, member 2)
- Man1b1 (mannosidase, alpha, class 1B, member 1)
- Man1c1 (mannosidase, alpha, class 1C, member 1)

Identifier: GO:0004559
Parent terms: is a mannosidase activity
Child terms with annotated genes: glycoprotein endo-alpha-1,2-mannosidase activity (1); mannan endo-1,6-alpha-mannosidase activity (1); mannosyl-oligosaccharide mannosidase activity (10)
